# actomyosin (GO:0042641)

Organism: Mus musculus
Source: miEAA, GO Annotations indirect mature

microRNAs (36):
- mmu-miR-10a-5p
- mmu-miR-124-3p
- mmu-miR-133a-3p
- mmu-miR-140-5p
- mmu-miR-141-3p
- mmu-miR-155-5p
- mmu-miR-15a-5p
- mmu-miR-181a-5p
- mmu-miR-185-5p
- mmu-miR-1968-5p
- mmu-miR-19b-3p
- mmu-miR-1a-3p
- mmu-miR-200a-3p
- mmu-miR-206-3p
- mmu-miR-22-3p
- mmu-miR-223-3p
- mmu-miR-24-3p
- mmu-miR-29a-3p
- mmu-miR-29b-3p
- mmu-miR-29c-3p
- mmu-miR-301b-3p
- mmu-miR-30e-5p
- mmu-miR-324-3p
- mmu-miR-335-3p
- mmu-miR-340-5p
- mmu-miR-3473a
- mmu-miR-3473d
- mmu-miR-425-5p
- mmu-miR-432
- mmu-miR-668-3p
- mmu-miR-674-5p
- mmu-miR-693-3p
- mmu-miR-741-3p
- mmu-miR-758-3p
- mmu-miR-882
- mmu-miR-9-5p
